Gene list: telomere maintenance via recombination (GO:0000722)
Species: Saccharomyces cerevisiae
Database: YeastEnrichr library GO Biological Process 2018
Set type: genes annotated to a Gene Ontology biological process

Genes (32):
- BRE1 (E3 ubiquitin-protein ligase BRE1)
- BUD32 (serine/threonine protein kinase BUD32)
- CGI121 (Cgi121p)
- GON7 (chromatin DNA-binding EKC/KEOPS complex subunit GON7)
- IES3 (Ies3p)
- IES4 (Ies4p)
- IES5 (Ies5p)
- INO80 (chromatin-remodeling ATPase INO80)
- KAE1 (tRNA N6-adenosine threonylcarbamoyltransferase)
- MEC1 (protein kinase MEC1)
- MEC3 (Mec3p)
- NHP10 (Nhp10p)
- PCC1 (chromatin DNA-binding EKC/KEOPS complex subunit PCC1)
- PIF1 (DNA helicase PIF1)
- RAD50 (MRX complex DNA-binding subunit)
- RAD51 (recombinase RAD51)
- RAD52 (recombinase RAD52)
- RAD54 (DNA-dependent ATPase RAD54)
- RAD57 (putative DNA-dependent ATPase RAD57)
- RAD59 (Rad59p)
- RAD6 (E2 ubiquitin-conjugating protein RAD6)
- RFA1 (replication factor A subunit protein RFA1)
- RFA2 (Rfa2p)
- RFA3 (Rfa3p)
- SGS1 (ATP-dependent DNA helicase SGS1)
- YRF1-1 (Y' element ATP-dependent helicase protein 1 copy 1)
- YRF1-2 (Y' element ATP-dependent helicase protein 1 copy 2)
- YRF1-3 (Y' element ATP-dependent helicase protein 1 copy 3)
- YRF1-4 (Y' element ATP-dependent helicase protein 1 copy 4)
- YRF1-5 (Y' element ATP-dependent helicase protein 1 copy 5)
- YRF1-6 (Y' element ATP-dependent helicase protein 1 copy 6)
- YRF1-7 (Y' element ATP-dependent helicase protein 1 copy 7)
